7-methylguanosine mRNA capping
Candida albicans SC5314, Gene Ontology annotations

The sequence of enzymatic reactions by which the mRNA 5' cap structure, an inverted 7-methylguanosine linked via a 5'-5' triphosphate bridge (m7G(5')ppp(5')X) to the first transcribed residue, is added to a nascent transcript. Additional methylation can occur on the ribose sugars of the first and second nucleotides adjacent to the m7G nRNA cap. These methylations are often referred to as N6,2'-O-dimethyladenosine (m6,2A) and N6,2'-O-dimethylguanosine (m6,2G), respectively.

Identifier: GO:0006370
Synonyms: 5' mRNA capping; 5'-end mRNA processing; mRNA capping
Parent terms: is a mRNA processing; is a 7-methylguanosine RNA capping
Aspect: biological process
Evidence codes: IBA biological aspect of ancestor; IDA direct assay; IGI genetic interaction; IMP mutant phenotype

Genes annotated directly (3):
- ABD1 (mRNA (guanine-N7)-methyltransferase): acts upstream of or within, IGI with SGD:S000000440 PMID:10347220; IGI with SGD:S000000440 PMID:10589710; IMP PMID:12477801 | involved in, IBA
- CET1 (polynucleotide 5'-phosphatase): acts upstream of or within, IDA PMID:9755857; IMP PMID:12477801 | involved in, IBA
- CGT1 (mRNA guanylyltransferase): acts upstream of or within, IGI with SGD:S000003098 PMID:8828219 | involved in, IBA
